GO term: cytochrome-c oxidase activity
Species: Nakaseomyces glabratus CBS 138
Database: Gene Ontology annotations
Description: Catalysis of the reaction: 4 Fe(II)-[cytochrome c] + O2 + 8 H+(in) = 4 Fe(III)-[cytochrome c] + 2 H2O + 4 H+(out).
Identifier: GO:0004129
Synonyms: cytochrome c oxidase activity
Parent terms: is a electron transfer activity; is a proton transmembrane transporter activity; is a oxidoreduction-driven active transmembrane transporter activity; is a oxidoreductase activity, acting on a heme group of donors; is a active monoatomic ion transmembrane transporter activity
Aspect: molecular function
Evidence codes: IEA electronic annotation; ISO sequence orthology

Genes annotated directly (7):
- CAGL0M10549g: contributes to, IEA
- Cgai1: enables, IEA
- Cgai2: enables, IEA
- Cgai3: enables, IEA
- COX1: contributes to, ISO PMID:12527359; IEA | enables, IEA
- COX2: contributes to, ISO PMID:12527359 | enables, IEA
- COX3: contributes to, ISO PMID:12527359 | enables, IEA
